Olmsted syndrome
Homo sapiens, Enrichr library Rare Diseases AutoRIF ARCHS4 Predictions

Set type: genes associated with a disease
Resource: https://amp.pharm.mssm.edu/geneshot/

Genes (200):
SIRPA, TLR2, GRN, PI3, CAST, CHMP4B, SDR9C7, DSG3, OGFRL1, LCE2D, HR, ANXA11, DNM2, FLG, ITPKC, KPRP, IER3, PGLYRP4, CARD18, BPIFC, TFE3, KRTDAP, SIGLEC9, VASP, LCE2C,
AQP9, DSC3, TYMP, ABCA12, CSTA, PICALM, KRT14, DMKN, TRIM29, PLEKHM2, GRHL3, KRT10, CALML5, IVL, KRT23, SLURP1, NADK, TLR8, PGLYRP3, DSC1, TGM1, KPLCE, MINK1, SERPINA12, LIMK2,
TMBIM1, KRT6C, WFDC5, LYPD3, HK3, CLDN1, LAD1, GJB2, TNIP1, ITGAM, GRINA, SQOR, TMEM127, SBSN, GJB6, OGFR, TICAM1, NCF2, LAMP1, PFKFB3, LCE2B, CWH43, SERPINB7, ADGRF4, ELF4,
ARHGEF11, MYO9B, ASPRV1, DSP, SCEL, MAPKAPK2, LCE6A, BCL3, RXRA, KCNK7, SPI1, PPARD, KRT6B, POF1B, GAA, TBC1D2B, KCTD11, LCE1A, SPRR1B, ZSWIM8, HCK, SPRR2A, BCL6, LCE1B, LILRB3,
HELZ2, LCE1C, PLXNB2, ARHGEF2, TRIM25, PKP1, PRKCD, METRNL, KRT77, PKP3, SACK1G, IFFO2, RHCG, CDSN, RNF39, TOM1, CERS3, LRP10, RAB35, LY6D, NCCRP1, NBEAL2, LGALS7B, IL36RN, SPINK5,
WDTC1, RNASE7, ZDHHC5, TMEM63B, EFHD2, LORICRIN, STAT6, ACSL1, AMPD3, SERPINB13, PPL, SBNO2, RP1-20N18.10, UPF1, CRCT1, SPRR2B, AP5B1, ALOX12B, RNF19B, DNAJC5, SPRR2D, EHBP1L1, TP63, GNB2, S100A11,
MGAT1, SPRR1A, ISY1-RAB43, SLC10A6, IL1R2, KLK7, FCHSD1, ZNF750, N4BP1, SPRR2E, LCE3E, UNC93B1, PERP, CAPNS2, MAN2B1, B4GALT5, IL36G, IGF2R, ITGAX, LCE3D, GAK, AQP3, EVPL, ELL, AADACL2,
CHST15, KRT16, SPSB1, TACSTD2, IL13RA1, CEBPB, LGALS7, OSCAR, HAL, FOSL2, DSG1, ZC3H12A, TGM3, NOD2, FURIN, ARAP1, TCIRG1, KLF5, NUCB1, KRT6A, DUOXA1, JUP, SPRR2G, SFN, FBRS
